Set: polyadenylation of mrna
Species: Homo sapiens
Database: Harmonizome dataset Biocarta Pathways
Link: http://cgap.nci.nih.gov/Pathways/BioCarta/h_cpsfPathway
Set type: pathway
Association: protein-pathway associations from curated pathways
Measurement: association by literature curation

Genes (9):
- CPSF4 (cleavage and polyadenylation specific factor 4)
- PABPN1 (poly(A) binding protein nuclear 1)
- PAPOLA (poly(A) polymerase alpha)
- CSTF1 (cleavage stimulation factor subunit 1)
- CSTF3 (cleavage stimulation factor subunit 3)
- CPSF2 (cleavage and polyadenylation specific factor 2)
- CPSF3 (cleavage and polyadenylation specific factor 3)
- CPSF1 (cleavage and polyadenylation specific factor 1)
- CSTF2 (cleavage stimulation factor subunit 2)
